cleavage furrow termination defective early emb
Caenorhabditis elegans, WormBase phenotype annotations

Embryos exhibit defects in the maintenance or termination of the groove in the cell surface near the old metaphase plate during cytokinesis.

Identifier: WBPhenotype:0001886
Parent terms: is a cleavage furrow defective early emb

Genes whose perturbation gives this phenotype (23):
- air-2 (Aurora/IPL1-related protein kinase 2): (RNAi) WBPaper00003548
- arx-1 (Actin-related protein 3): (RNAi) WBPaper00024200
- atn-1 (Alpha-actinin, sarcomeric): (RNAi) WBPaper00024200
- bir-1 (Chromosomal passenger complex protein bir-1): (RNAi) WBPaper00003470
- cyk-1 (WAPL domain-containing protein): (RNAi) WBPaper00024200
- dyn-1 (Dynamin): (RNAi) WBPaper00024200
- gck-1 (Germinal center kinase 1;non-specific serine/threonine protein kinase): (RNAi) WBPaper00024200
- gdi-1 (Rab GDP dissociation inhibitor): (RNAi) WBPaper00024200
- klp-12 (Kinesin-like protein klp-12): (RNAi) WBPaper00024200
- klp-19 (Kinesin-like protein klp-19): (RNAi) WBPaper00024200
- klp-7 (Kinesin-like protein): (RNAi) WBPaper00024200
- let-502 (Rho-associated protein kinase let-502): (RNAi) WBPaper00024200
- mlc-4 (Myosin regulatory light chain): (RNAi) WBPaper00024200
- par-2 (RING-type domain-containing protein): (RNAi) WBPaper00031431
- par-4 (Serine/threonine-protein kinase par-4): (allele) WBPaper00038098
- plk-1 (Serine/threonine-protein kinase plk-1): (RNAi) WBPaper00024200
- rack-1 (Small ribosomal subunit protein RACK1): (RNAi) WBPaper00024200; (RNAi) WBPaper00034709
- rme-1 (Dynamin-type G domain-containing protein): (RNAi) WBPaper00024200
- spd-1 (Protein regulator of cytokinesis 1): (RNAi) WBPaper00031431
- tor-2 (Torsin): (RNAi) WBPaper00024200
- unc-44 (AO66 ankyrin;Ankyrin-2;Trans-sialidase;UNC-44;ZU5 domain-containing protein): (RNAi) WBPaper00024200
- zen-4 (Kinesin-like protein): (RNAi) WBPaper00024200; (RNAi) WBPaper00031431
- zyg-9 (Zygote defective protein 9): (RNAi) WBPaper00024200
